Therapeutic Target Database, literature-reported target

Drugs by highest clinical status
Investigative: UBP310 (antagonist); dysiherbaine (agonist); SYM2081 (agonist); [3H]kainate (agonist)

Function: Receptor for glutamate that functions as ligand-gated ion channel in the central nervous system and plays an important role in excitatory synaptic transmission. L-glutamate acts as an excitatory neurotransmitter at many synapses in the central nervous system. The postsynaptic actions of Glu are mediated by a variety of receptors that are named according to their selective agonists. This receptor binds domoate > kainate >> L-glutamate = quisqualate >> AMPA = NMDA.
Synonyms: Glutamate receptor ionotropic, kainate 3; Glutamate receptor 7; GluR7; GluR-7; GluK3; Excitatory amino acid receptor 5; EAA5
Gene: GRIK3
Target: Glutamate receptor ionotropic kainate 3 (GluK3)
